INTRACILIARY TRANSPORT PARTICLE B
Homo sapiens, Enrichr library COMPARTMENTS Curated 2025

Set type: proteins located in a subcellular compartment
Resource: https://compartments.jensenlab.org/Search

Genes (17):
- IFT56 (intraflagellar transport 56)
- IFT88 (intraflagellar transport 88)
- IFT172 (intraflagellar transport 172)
- IFT52 (intraflagellar transport 52)
- IFT27 (intraflagellar transport 27)
- IFT70B (intraflagellar transport 70B)
- IFT54 (intraflagellar transport 54)
- IFT70A (intraflagellar transport 70A)
- IFT20 (intraflagellar transport 20)
- IFT81 (intraflagellar transport 81)
- IFT74 (intraflagellar transport 74)
- IFT57 (intraflagellar transport 57)
- IFT38 (intraflagellar transport 38)
- IFT46 (intraflagellar transport 46)
- IFT22 (intraflagellar transport 22)
- IFT80 (intraflagellar transport 80)
- IFT25 (intraflagellar transport 25)
